# protein folding chaperone

Organism: Homo sapiens
Source: Gene Ontology annotations
Aspect: molecular function
Evidence codes: EXP inferred from experiment; IBA biological aspect of ancestor; IDA direct assay; IEA electronic annotation; IMP mutant phenotype; IPI physical interaction; ISS sequence or structural similarity; NAS non-traceable author statement; TAS traceable author statement

Binding to a protein or a protein-containing complex to assist the protein folding process.

Genes annotated directly (51):
- HSPA1A (heat shock protein family A (Hsp70) member 1A): enables, NAS (has input GPR37) PMID:12150907; IDA PMID:15603737; IBA; IEA
- COX14 (cytochrome c oxidase assembly factor COX14): enables, IDA PMID:28082314
- PDIA3 (protein disulfide isomerase family A member 3): enables, IDA (has input TAPBP) PMID:36104323
- LYRM7 (LYR motif containing 7): enables, TAS; IBA
- SDHAF4 (succinate dehydrogenase complex assembly factor 4): enables, TAS
- WIPF1 (WAS/WASL interacting protein family member 1): enables, EXP PMID:23870269
- DNAJB8 (DnaJ heat shock protein family (Hsp40) member B8): enables, IDA PMID:23612975; IBA
- CCT7 (chaperonin containing TCP1 subunit 7): enables, IDA (has input WRAP53; causally upstream of positive regulation of telomere maintenance via telomerase; part of protein folding) PMID:25467444; IDA PMID:30955883; IEA
- CD74 (CD74 molecule): enables, IDA PMID:7477400
- HSPA5 (heat shock protein family A (Hsp70) member 5): enables, TAS (part of response to endoplasmic reticulum stress) PMID:14685163; TAS (part of response to endoplasmic reticulum stress) PMID:22013210; IBA; IEA
- ATPAF2 (ATP synthase mitochondrial F1 complex assembly factor 2): enables, IDA PMID:14701807
- COA3 (cytochrome c oxidase assembly factor 3): enables, IDA (has input MT-CO1; part of mitochondrial respiratory chain complex IV assembly) PMID:28082314
- CCT6A (chaperonin containing TCP1 subunit 6A): enables, IDA (has input WRAP53; causally upstream of positive regulation of telomere maintenance via telomerase; part of protein folding) PMID:25467444; IDA PMID:30955883; IEA
- RIC8A (RIC8 guanine nucleotide exchange factor A): enables, ISS; IBA; IEA
- CCT5 (chaperonin containing TCP1 subunit 5): enables, IDA (has input WRAP53; causally upstream of positive regulation of telomere maintenance via telomerase; part of protein folding) PMID:25467444; IDA PMID:30955883; IEA
- KHSRP (KH-type splicing regulatory protein): enables, EXP PMID:19198587
- GAK (cyclin G associated kinase): enables, TAS (part of protein folding) PMID:26345367
- APLF (aprataxin and PNKP like factor): enables, EXP PMID:29905837
- HSP90AB1 (heat shock protein 90 alpha family class B member 1): enables, IEA; ISS (part of protein folding) PMID:17517623
- ZPR1 (ZPR1 zinc finger): enables, ISS
- ANP32E (acidic nuclear phosphoprotein 32 family member E): enables, EXP PMID:24613878
- TCP1 (t-complex 1): enables, IDA (has input WRAP53; causally upstream of positive regulation of telomere maintenance via telomerase; part of protein folding) PMID:25467444; IDA PMID:30955883; IEA
- HSPB1 (heat shock protein family B (small) member 1): enables, IMP PMID:20178975; IEA
- RIC8B (RIC8 guanine nucleotide exchange factor B): enables, ISS; IBA
- CALR (calreticulin): enables, TAS PMID:15474971; IDA (has input INSR; part of protein maturation) PMID:17563366
- CCT8 (chaperonin containing TCP1 subunit 8): enables, IDA (has input WRAP53; causally upstream of positive regulation of telomere maintenance via telomerase; part of protein folding) PMID:25467444; IDA PMID:30955883; IEA
- CCT4 (chaperonin containing TCP1 subunit 4): enables, IDA (has input WRAP53; causally upstream of positive regulation of telomere maintenance via telomerase; part of protein folding) PMID:25467444; IDA PMID:30955883; IEA
- PFDN1 (prefoldin subunit 1): enables, IPI with PFDN2 PMID:16876117; IBA
- FKBP8 (FKBP prolyl isomerase 8): enables, IMP PMID:29916806; IBA; IEA
- CCDC47 (coiled-coil domain containing 47): contributes to, IDA PMID:32814900; IBA | enables, IDA PMID:32814900
- HSP90B1 (heat shock protein 90 beta family member 1): enables, IDA (has input TLR4; part of positive regulation of toll-like receptor signaling pathway) PMID:11584270; IDA (has input TLR2; part of positive regulation of toll-like receptor signaling pathway) PMID:11584270; IDA (has input TLR1; part of positive regulation of toll-like receptor signaling pathway) PMID:11584270; IDA (part of positive regulation of Wnt signaling pathway) PMID:39509507
- CMC1 (C-X9-C motif containing 1): enables, IDA (has input MT-CO1; part of mitochondrial respiratory chain complex IV assembly) PMID:28082314
- WDR83OS (WD repeat domain 83 opposite strand): enables, IDA PMID:32814900; IEA; IBA
- TAPBP (TAP binding protein): enables, IDA (has input HLA-A) PMID:36104323
- RIC3 (RIC3 acetylcholine receptor chaperone): enables, IBA; IEA
- PFDN2 (prefoldin subunit 2): enables, IPI with PFDN1 PMID:16876117
- CANX (calnexin): enables, TAS
- CCT3 (chaperonin containing TCP1 subunit 3): enables, IDA (has input WRAP53; causally upstream of positive regulation of telomere maintenance via telomerase; part of protein folding) PMID:25467444; IDA PMID:30955883; IEA
- PDCL3 (phosducin like 3): enables, IPI with KDR PMID:23792958; IMP PMID:26059764; IBA
- COX19 (cytochrome c oxidase assembly factor COX19): enables, IDA (has input COX11) PMID:35750769; IBA
- AHSA1 (activator of HSP90 ATPase activity 1): enables, EXP PMID:33808352; IDA PMID:33808352
- NMNAT3 (nicotinamide nucleotide adenylyltransferase 3): enables, IDA PMID:18344983
- HSPA8 (heat shock protein family A (Hsp70) member 8): enables, IBA; IEA
- CDC123 (cell division cycle 123): enables, ISS; IBA
- HSPB6 (heat shock protein family B (small) member 6): enables, IMP PMID:24382496
- PDILT (protein disulfide isomerase like, testis expressed): enables, EXP PMID:29203529
- CCT6B (chaperonin containing TCP1 subunit 6B): enables, IDA PMID:30955883; IEA
- CCT2 (chaperonin containing TCP1 subunit 2): enables, IDA (has input WRAP53; causally upstream of positive regulation of telomere maintenance via telomerase; part of protein folding) PMID:25467444; IDA PMID:30955883; IEA
- TSC1 (TSC complex subunit 1): enables, IDA (has input TSC2; directly positively regulates GTPase activator activity) PMID:10585443; IBA
- HSPA1B (heat shock protein family A (Hsp70) member 1B): enables, NAS PMID:12150907; IDA PMID:15603737; IBA; IEA
- HYPK (huntingtin interacting protein K): enables, EXP PMID:18076027; IDA PMID:18076027

Genes annotated directly: enables, IBA (13):
- PSMD9 (proteasome 26S subunit, non-ATPase 9)
- HSPA2 (heat shock protein family A (Hsp70) member 2)
- HSPA9 (heat shock protein family A (Hsp70) member 9)
- DNAJB7 (DnaJ heat shock protein family (Hsp40) member B7)
- DNLZ (DNL-type zinc finger)
- PBDC1 (polysaccharide biosynthesis domain containing 1)
- HSPA13 (heat shock protein family A (Hsp70) member 13)
- PET100 (PET100 cytochrome c oxidase chaperone)
- HSPA1L (heat shock protein family A (Hsp70) member 1 like)
- HSPA6 (heat shock protein family A (Hsp70) member 6)
- DNAJB6 (DnaJ heat shock protein family (Hsp40) member B6)
- HSPA14 (heat shock protein family A (Hsp70) member 14)
- HSPA7 (heat shock protein family A (Hsp70) member 7 (pseudogene))

Genes annotated directly: enables, IEA (10):
- CLGN (calmegin)
- ZMYND10 (zinc finger MYND-type containing 10)
- CALR3 (calreticulin 3)
- MESD (mesoderm development LRP chaperone)
- DNAJB11 (DnaJ heat shock protein family (Hsp40) member B11)
- HSPE1 (heat shock protein family E (Hsp10) member 1)
- DNAJA3 (DnaJ heat shock protein family (Hsp40) member A3)
- DNAJB1 (DnaJ heat shock protein family (Hsp40) member B1)
- HSP90AA1 (heat shock protein 90 alpha family class A member 1)
- SERPINH1 (serpin family H member 1)

Complexes and other annotated entities (11):
- Prefoldin co-chaperone complex, URI1 variant: enables, NAS PMID:29662061
- TTT complex: enables, NAS PMID:20810650
- R2TP core co-chaperone complex: enables, NAS PMID:29662061
- PAT intramembrane chaperone complex: enables, IDA PMID:32814900
- R2SD co-chaperone complex: enables, NAS PMID:29844425
- R2SP co-chaperone complex: enables, NAS PMID:29844425
- PAQosome co-chaperone complex: enables, NAS PMID:31738558
- Prefoldin co-chaperone complex: enables, NAS PMID:34761191; NAS PMID:32699605
- R2T co-chaperone complex: enables, NAS PMID:29844425
- Ribosome-associated complex: enables, IDA PMID:21245388
- Chaperonin-containing T-complex: enables, IDA PMID:22133715

Further genes annotated to more specific terms (14):
- HSP90AB2P (heat shock protein 90 alpha family class B member 2, pseudogene)
- HSP90AA5P (heat shock protein 90 alpha family class A member 5, pseudogene)
- CCT8L2 (chaperonin containing TCP1 subunit 8 like 2)
- HSP90AA2P (heat shock protein 90 alpha family class A member 2, pseudogene)
- TRAP1 (TNF receptor associated protein 1)
- CLPX (caseinolytic mitochondrial matrix peptidase chaperone subunit X)
- LONP1 (lon peptidase 1, mitochondrial)
- HSP90AB4P (heat shock protein 90 alpha family class B member 4, pseudogene)
- HSPD1 (heat shock protein family D (Hsp60) member 1)
- HSP90B2P (heat shock protein 90 beta family member 2, pseudogene)
- TOR1A (torsin family 1 member A)
- CCT8L1P (chaperonin containing TCP1 subunit 8 like 1, pseudogene)
- HSP90AB3P (heat shock protein 90 alpha family class B member 3, pseudogene)
- HSP90AA4P (heat shock protein 90 alpha family class A member 4, pseudogene)

Identifier: GO:0044183
Synonyms: protein binding involved in protein folding
Parent terms: is a molecular_function
Child terms with annotated genes: ATP-dependent protein folding chaperone (28)
